Organism: Homo sapiens
Source: Probes & Drugs

Targets (10):
- ALDH1A1 (aldehyde dehydrogenase 1 family member A1): biochemical pActivity 4.4
- HSD17B10 (hydroxysteroid 17-beta dehydrogenase 10): biochemical pActivity 4.5
- HTT (huntingtin): biochemical pActivity 4.45
- KDM4E (lysine demethylase 4E): biochemical pActivity 4.55
- MAPT (microtubule associated protein tau): biochemical pActivity 4.7
- NPC1 (NPC intracellular cholesterol transporter 1): biochemical pActivity 5.6
- NPSR1 (neuropeptide S receptor 1): biochemical pActivity 4.9
- POLB (DNA polymerase beta): biochemical pActivity 4.25
- RAB9A (RAB9A, member RAS oncogene family): biochemical pActivity 5.65
- SMN1 (survival of motor neuron 1, telomeric): biochemical pActivity 5.7

Compound: WAY-313270
